Category: Stress response: oxidative
Species: Caenorhabditis elegans
Database: WormCat

Genes (28):
aip-1, C32D5.8, cst-2, ctl-1, ctl-2, ctl-3, F17A9.4, F47B8.3, frh-1, gst-14, gst-4, gst-42, lron-14, oxy-4, ppt-1, prdx-2, prdx-3, prdx-6, sms-3, sod-1, sod-2, sod-3, sod-4, sod-5, spe-8,
ttr-5, Y43F8B.19, ZK973.11
